# neural arch

Organism: Danio rerio
Source: ZFIN single-gene phenotypes, by affected structure or process
Aspect: zebrafish anatomy

A neural arch encloses the neural canal and typically meets its partner to form a neural spine. The neural arch can be a replacement ossification of the basidorsal cartilage or can form directly in membrane bone.

Genes whose perturbation gives this phenotype (21):
- bmp1a (bone morphogenetic protein 1a): (increased mass density) bmp1a<sa2416/sa2416> ZDB-PUB-170909-4; (increased thickness) bmp1a<sa2416/sa2416> ZDB-PUB-170909-4; (bone mineralization increased process quality) bmp1a<sa2416/sa2416> ZDB-PUB-170909-4; 4 more
- bmp6 (bone morphogenetic protein 6): (morphology) bmp6<z52/+> (TU) ZDB-PUB-230318-44; (morphology) TU + CRISPR5-bmp6 + CRISPR6-bmp6 ZDB-PUB-230318-44
- chd7 (chromodomain helicase DNA binding protein 7): (increased angle to centrum) chd7<iaf17/iaf17> ZDB-PUB-240314-5; (deformed) chd7<iaf17/iaf17> ZDB-PUB-240314-5
- col1a1a (collagen, type I, alpha 1a): (decreased volume) col1a1a<dc124/+> ZDB-PUB-180808-7; (decreased thickness) col1a1a<sa1748/+> ZDB-PUB-180808-7; (decreased volume) col1a1a<tt281/tt281> ZDB-PUB-180808-7; 5 more
- col1a1b (collagen, type I, alpha 1b): (decreased volume) col1a1b<dmh29/+> ZDB-PUB-180808-7; (decreased thickness) col1a1b<dmh29/+> ZDB-PUB-180808-7; (bone mineralization decreased process quality) col1a1b<dmh29/+> ZDB-PUB-180808-7
- col1a2 (collagen, type I, alpha 2): (decreased volume) col1a2<dmh15/+> ZDB-PUB-180808-7
- csf1ra (colony stimulating factor 1 receptor, a): (increased area) csf1ra<mh5/mh5> ZDB-PUB-170510-22; (decreased angle to vertebra) csf1ra<mh5/mh5> ZDB-PUB-170510-22; (osteoclast decreased amount) csf1ra<j4blue/j4blue>; zf305Tg ZDB-PUB-111019-5; 1 more
- csf1rb (colony stimulating factor 1 receptor, b): (dorsal orientation) csf1rb<mh108/mh108> (AB) ZDB-PUB-200115-2
- dstyk (dual serine/threonine and tyrosine protein kinase): (disorganized) dstyk<cq75/cq75> (AB) ZDB-PUB-200128-2
- duk: (branched) duk<tft102/tft102> (AB) ZDB-PUB-110119-23; (shape) duk<tft102/tft102> (AB) ZDB-PUB-110119-23; (decreased size) duk<tft102/tft102> (AB) ZDB-PUB-110119-23; 1 more
- enpp1 (ectonucleotide pyrophosphatase/phosphodiesterase 1): (fused with neural arch) enpp1<hu4581/hu4581> ZDB-PUB-140608-4
- gpr137ba (G protein-coupled receptor 137Ba): (angle centrum) gpr137ba<mh107/mh107> ZDB-PUB-190608-10
- ltbp1 (latent transforming growth factor beta binding protein 1): (bone tissue mislocalised) ltbp1<cmg67/cmg67> ZDB-PUB-210516-3; (bone tissue mislocalised) ltbp1<cmg76/cmg76> ZDB-PUB-210516-3
- mafbb (v-maf avian musculoaponeurotic fibrosarcoma oncogene homolog Bb): (irregularly shaped) mafbb<zf3556/zf3556> (AB) ZDB-PUB-210407-42; (increased distribution) mafbb<zf3556/zf3556>; zf3555Tg (AB) ZDB-PUB-210407-42
- meox1 (mesenchyme homeobox 1): (asymmetrical) meox1<tm26/tm26> (TU) ZDB-PUB-181003-18; (unfused from neural arch) meox1<tm26/tm26> (TU) ZDB-PUB-181003-18; (morphology) meox1<tm26/tm26> (TU) ZDB-PUB-181003-18
- plod2 (procollagen-lysine, 2-oxoglutarate 5-dioxygenase 2): (bone mineralization increased process quality) plod2<sa1768/sa1768> ZDB-PUB-170909-4; (increased mass density) plod2<sa1768/sa1768> ZDB-PUB-170909-4; (morphology) plod2<sa1768/sa1768> ZDB-PUB-160820-2; 4 more
- ptch2 (patched 2): (osteoclast differentiated) ptch2<hu1602/hu1602> ZDB-PUB-091120-45
- rspo2 (R-spondin 2): (hypoplastic) rspo2<js201/js201> ZDB-PUB-141203-53; (hypoplastic) rspo2<js202/js202> ZDB-PUB-141203-53
- tbx6 (T-box transcription factor 6): (fused with neural arch) tbx6<sa38869/sa38869> ZDB-PUB-180407-4; (irregular spatial pattern) tbx6<te314a/te314a> ZDB-PUB-071211-1; (irregular spatial pattern) tbx6<te314a/te314a> ZDB-PUB-970210-13; 1 more
- trpm7 (transient receptor potential cation channel, subfamily M, member 7): (composition) trpm7<j124e1/j124e1> ZDB-PUB-050413-15
- tshr (thyroid stimulating hormone receptor): (increased mass density) tshr<b1071/b1071> ZDB-PUB-170909-4; (decreased volume) tshr<b1071/b1071> ZDB-PUB-170909-4; (bone mineralization increased process quality) tshr<b1071/b1071> ZDB-PUB-170909-4

Further genes annotated to more specific terms (6):
- knz
- unm_tft72
- nkx3-2 (NK3 homeobox 2)
- col27a1a (collagen, type XXVII, alpha 1a)
- gdf5 (growth differentiation factor 5)
- fgfr3 (fibroblast growth factor receptor 3)

Identifier: ZFA:0001066
Synonyms: dorsal arcocentrum
Parent terms: is a endochondral bone; part of vertebra
Child terms with annotated genes: scaphium (2); intercalarium (2); uroneural (2); neural spine (6)
